# oxidoreductase activity, acting on the aldehyde or oxo group of donors, NAD or NADP as acceptor (GO:0016620)

Organism: Danio rerio
Source: FishEnrichr library GO Molecular Function 2018
Set type: genes annotated to a Gene Ontology molecular function

Genes (19):
- aldh18a1 (aldehyde dehydrogenase 18 family, member A1)
- aldh1a2 (aldehyde dehydrogenase 1 family, member A2)
- aldh1a3 (aldehyde dehydrogenase 1 family, member A3)
- aldh1l1 (aldehyde dehydrogenase 1 family, member L1)
- aldh1l2 (aldehyde dehydrogenase 1 family, member L2)
- aldh2
- aldh3a1 (aldehyde dehydrogenase 3 family, member A1)
- aldh3a2a (aldehyde dehydrogenase 3 family, member A2a)
- aldh3a2b (aldehyde dehydrogenase 3 family, member A2b)
- aldh3b1 (aldehyde dehydrogenase 3 family, member B1)
- aldh3b4 (aldehyde dehydrogenase 3 family, member B4)
- aldh5a1 (aldehyde dehydrogenase 5 family, member A1 (succinate-semialdehyde dehydrogenase))
- aldh6a1 (aldehyde dehydrogenase 6 family, member A1)
- aldh7a1 (aldehyde dehydrogenase 7 family, member A1)
- aldh8a1 (aldehyde dehydrogenase 8 family, member A1)
- aldh9a1a.1 (aldehyde dehydrogenase 9 family, member A1a, tandem duplicate 1)
- aldh9a1b (aldehyde dehydrogenase 9 family, member A1b)
- far1 (fatty acyl-CoA reductase 1)
- si:dkey-97m3
